protein disulfide isomerase activity
Pseudomonas aeruginosa PAO1, Gene Ontology annotations

Catalysis of the rearrangement of both intrachain and interchain disulfide bonds in proteins.

Identifier: GO:0003756
Synonyms: disulphide bond formation; protein disulfide-isomerase; protein disulphide isomerase activity; protein thiol-disulfide exchange; protein thiol-disulphide exchange
Parent terms: is a intramolecular oxidoreductase activity, transposing S-S bonds; is a catalytic activity, acting on a protein
Aspect: molecular function
Evidence codes: IBA biological aspect of ancestor

Genes annotated directly (3):
- dsbC (thiol:disulfide interchange protein DsbC): enables, IBA
- dsbG (thiol:disulfide interchange protein DsbG): enables, IBA
- dsbA (thiol:disulfide interchange protein DsbA): enables, IBA
